regulation of endopeptidase activity (GO:0052548)
Danio rerio, FishEnrichr library GO Biological Process GeneRIF Predicted zscore

Set type: genes predicted for the term from their co-expression with genes already linked to it

Genes (89):
- atp6v0cb (ATPase H+ transporting V0 subunit cb)
- ift38 (intraflagellar transport 38)
- mtbl (metallothionein-B-like)
- sptan1 (spectrin alpha, non-erythrocytic 1)
- insm1a (INSM transcriptional repressor 1a)
- sox4a (SRY-box transcription factor 4a)
- ppp3ca (protein phosphatase 3, catalytic subunit, alpha isozyme)
- cfap298 (cilia and flagella associated protein 298)
- ccdc136b (coiled-coil domain containing 136b)
- nr2f1a (nuclear receptor subfamily 2, group F, member 1a)
- slc4a3 (solute carrier family 4 member 3)
- pdcd4b (programmed cell death 4b)
- pvalb7 (parvalbumin 7)
- dmrta2 (DMRT like family A2)
- pgk1 (phosphoglycerate kinase 1)
- cacna1aa (calcium voltage-gated channel subunit alpha1 Aa)
- kif3a (kinesin family member 3A)
- s100b (S100 calcium binding protein, beta (neural))
- epha4a (eph receptor A4a)
- nqo1 (NAD(P)H dehydrogenase, quinone 1)
- fus (FUS DNA/RNA binding protein)
- fgf24 (fibroblast growth factor 24)
- cntn1b (contactin 1b)
- arhgap1 (Rho GTPase activating protein 1)
- glra1 (glycine receptor, alpha 1)
- slc1a2b (solute carrier family 1 member 2b)
- ptmaa (prothymosin alpha a)
- kif1b (kinesin family member 1B)
- atp6v0ca (ATPase H+ transporting V0 subunit ca)
- cerkl (CERK like autophagy regulator)
- cplx2a (complexin 2a)
- gphna (gephyrin a)
- synj1 (synaptojanin 1)
- fabp7a (fatty acid binding protein 7, brain, a)
- dmxl2 (Dmx like 2)
- chn1 (chimerin 1)
- gas7a (growth arrest specific 7a)
- map1b (microtubule-associated protein 1B)
- ebf3a (EBF transcription factor 3a)
- snap25a (synaptosome associated protein 25a)
- atp6v1b2b (ATPase H+ transporting V1 subunit B2b)
- ldb2a (LIM domain binding 2a)
- mlc1 (modulator of VRAC current 1)
- fam49a
- gja1b (gap junction protein alpha 1b)
- ahr2 (aryl hydrocarbon receptor 2)
- clstn1 (calsyntenin 1)
- elocb (elongin C paralog b)
- atf6 (activating transcription factor 6)
- myo1ea (myosin IEa)
- vegfaa (vascular endothelial growth factor Aa)
- chd5 (chromodomain helicase DNA binding protein 5)
- uqcrb (ubiquinol-cytochrome c reductase binding protein)
- diras1a (DIRAS family GTPase 1a)
- camk2g1 (calcium/calmodulin dependent protein kinase II gamma 1)
- camk1db (calcium/calmodulin dependent protein kinase IDb)
- rab11a (RAB11a, member RAS oncogene family)
- avp (arginine vasopressin)
- trib3 (tribbles pseudokinase 3)
- vamp2 (vesicle-associated membrane protein 2)
- gnb1a (G protein subunit beta 1a)
- npy (neuropeptide Y)
- dzip1l (DAZ interacting zinc finger protein 1 like)
- gsk3ba (glycogen synthase kinase 3 beta, genome duplicate a)
- maptb (microtubule-associated protein tau b)
- robo2 (roundabout, axon guidance receptor, homolog 2 (Drosophila))
- slc6a5 (solute carrier family 6 member 5)
- appb (amyloid beta precursor protein b)
- sqstm1 (sequestosome 1)
- slc17a7a (solute carrier family 17 member 7a)
- shox (shox homeobox)
- ndrg4 (NDRG family member 4)
- srgap2 (SLIT-ROBO Rho GTPase activating protein 2)
- gabrb2a (gamma-aminobutyric acid type A receptor subunit beta2a)
- pth2 (parathyroid hormone 2)
- foxo4 (forkhead box O4)
- hs3st1l2 (heparan sulfate (glucosamine) 3-O-sulfotransferase 1-like 2)
- zbtb4 (zinc finger and BTB domain containing 4)
- en2a (engrailed homeobox 2a)
- nmu (neuromedin U)
- myo18aa (myosin XVIIIAa)
- kitlga (kit ligand a)
- calr (calreticulin)
- scn8aa (sodium channel, voltage gated, type VIII, alpha subunit a)
- s1pr1 (sphingosine-1-phosphate receptor 1)
- slc4a4a (solute carrier family 4 member 4a)
- thrb (thyroid hormone receptor beta)
- cacng2a (calcium voltage-gated channel auxiliary subunit gamma 2a)
- fxyd3 (FXYD domain containing ion transport regulator 3)
